Organism: Homo sapiens
Source: Harmonizome dataset CTD Gene-Chemical Interactions
Set type: chemical
Association: gene-chemical associations by manual literature curation
Measurement: association by literature curation

Genes (47):
- AHR (aryl hydrocarbon receptor)
- AKR7A2 (aldo-keto reductase family 7 member A2)
- ARNT (aryl hydrocarbon receptor nuclear translocator)
- BMAL1 (basic helix-loop-helix ARNT like 1)
- CASP3 (caspase 3)
- CDKN1A (cyclin dependent kinase inhibitor 1A)
- CEBPA (CCAAT enhancer binding protein alpha)
- CLOCK (clock circadian regulator)
- CRYZ (crystallin zeta)
- CTNNB1 (catenin beta 1)
- CYP11B1 (cytochrome P450 family 11 subfamily B member 1)
- CYP1A1 (cytochrome P450 family 1 subfamily A member 1)
- CYP1A2 (cytochrome P450 family 1 subfamily A member 2)
- CYP1B1 (cytochrome P450 family 1 subfamily B member 1)
- CYP2B6 (cytochrome P450 family 2 subfamily B member 6)
- CYP2C9 (cytochrome P450 family 2 subfamily C member 9)
- CYP3A4 (cytochrome P450 family 3 subfamily A member 4)
- EPHX1 (epoxide hydrolase 1)
- ESR1 (estrogen receptor 1)
- ESRRA (estrogen related receptor alpha)
- FASLG (Fas ligand)
- FOS (Fos proto-oncogene, AP-1 transcription factor subunit)
- GPX2 (glutathione peroxidase 2)
- GSTA1 (glutathione S-transferase alpha 1)
- GSTA2 (glutathione S-transferase alpha 2)
- GSTP1 (glutathione S-transferase pi 1)
- HDAC1 (histone deacetylase 1)
- HMOX1 (heme oxygenase 1)
- IL13 (interleukin 13)
- IL17A (interleukin 17A)
- IL5 (interleukin 5)
- JUN (Jun proto-oncogene, AP-1 transcription factor subunit)
- MAPK1 (mitogen-activated protein kinase 1)
- MAPK3 (mitogen-activated protein kinase 3)
- NFE2L2 (NFE2 like bZIP transcription factor 2)
- NQO1 (NAD(P)H quinone dehydrogenase 1)
- NR2F1 (nuclear receptor subfamily 2 group F member 1)
- PCNA (proliferating cell nuclear antigen)
- PER1 (period circadian regulator 1)
- PPARA (peroxisome proliferator activated receptor alpha)
- PSMB5 (proteasome 20S subunit beta 5)
- PTGS2 (prostaglandin-endoperoxide synthase 2)
- TNFRSF1A (TNF receptor superfamily member 1A)
- TP53 (tumor protein p53)
- TRADD (TNFRSF1A associated via death domain)
- UGT1A1 (UDP glucuronosyltransferase family 1 member A1)
- UGT1A6 (UDP glucuronosyltransferase family 1 member A6)

Set: beta-Naphthoflavone
An extended flavonoid resulting from the formal fusion of a benzene ring with the f side of flavone. (Chemical Entities of Biological Interest Ontology, CHEBI_77013)
Link: http://ctdbase.org/detail.go?type=chem&acc=D019324
